Nannospalax galili: curated Gene Ontology annotations
Source: UniProt-GOA
Evidence codes: IDA direct assay; ISS sequence or structural similarity

DNA binding (molecular function, GO:0003677)
- Bmal1 (Basic helix-loop-helix ARNT-like protein 1): enables, ISS
- Clock (Circadian locomoter output cycles protein kaput): enables, ISS

DNA-binding transcription factor activity (molecular function, GO:0003700)
- Clock: enables, IDA PMID:11707566; enables, ISS

E-box binding (molecular function, GO:0070888)
- Bmal1: enables, ISS
- Clock: enables, ISS

RNA polymerase II cis-regulatory region sequence-specific DNA binding (molecular function, GO:0000978)
- Bmal1: enables, ISS
- Clock: enables, ISS

histone acetyltransferase activity (molecular function, GO:0004402)
- Clock: enables, ISS

protein homodimerization activity (molecular function, GO:0042803)
- Apoa1 (Apolipoprotein A-I): enables, ISS

chromatoid body (cellular component, GO:0033391)
- Bmal1: located in, ISS
- Clock: located in, ISS

cytoplasm (cellular component, GO:0005737)
- Bmal1: located in, ISS
- Clock: located in, ISS

cytosol (cellular component, GO:0005829)
- Clock: located in, ISS

extracellular region (cellular component, GO:0005576)
- Apoa1: located in, ISS

nucleus (cellular component, GO:0005634)
- Bmal1: located in, ISS
- Clock: located in, ISS

transcription regulator complex (cellular component, GO:0005667)
- Bmal1: part of, ISS
- Clock: part of, ISS

circadian regulation of gene expression (biological process, GO:0032922)
- Bmal1: involved in, ISS
- Clock: involved in, ISS

negative regulation of TOR signaling (biological process, GO:0032007)
- Bmal1: involved in, ISS

negative regulation of fat cell differentiation (biological process, GO:0045599)
- Bmal1: involved in, ISS

oxidative stress-induced premature senescence (biological process, GO:0090403)
- Bmal1: involved in, ISS

positive regulation of DNA-templated transcription (biological process, GO:0045893)
- Bmal1: involved in, ISS
- Clock: involved in, ISS

positive regulation of canonical Wnt signaling pathway (biological process, GO:0090263)
- Bmal1: involved in, ISS

positive regulation of circadian rhythm (biological process, GO:0042753)
- Bmal1: involved in, ISS

positive regulation of protein acetylation (biological process, GO:1901985)
- Bmal1: involved in, ISS

positive regulation of skeletal muscle cell differentiation (biological process, GO:2001016)
- Bmal1: involved in, ISS

proteasome-mediated ubiquitin-dependent protein catabolic process (biological process, GO:0043161)
- Bmal1: involved in, ISS
- Clock: involved in, ISS

protein acetylation (biological process, GO:0006473)
- Clock: involved in, ISS

regulation of DNA-templated transcription (biological process, GO:0006355)
- Bmal1: involved in, ISS
- Clock: involved in, ISS

regulation of cell cycle (biological process, GO:0051726)
- Bmal1: involved in, ISS

regulation of cellular senescence (biological process, GO:2000772)
- Bmal1: involved in, ISS

regulation of circadian rhythm (biological process, GO:0042752)
- Clock: involved in, ISS

regulation of hair cycle (biological process, GO:0042634)
- Bmal1: involved in, ISS
- Clock: involved in, ISS

regulation of insulin secretion (biological process, GO:0050796)
- Bmal1: involved in, ISS
- Clock: involved in, ISS

regulation of neurogenesis (biological process, GO:0050767)
- Bmal1: involved in, ISS

regulation of type B pancreatic cell development (biological process, GO:2000074)
- Bmal1: involved in, ISS
- Clock: involved in, ISS

response to redox state (biological process, GO:0051775)
- Bmal1: involved in, ISS
- Clock: involved in, ISS

spermatogenesis (biological process, GO:0007283)
- Bmal1: involved in, ISS
- Clock: involved in, ISS
